Gene set: UMRC2
Species: Homo sapiens
Database: Harmonizome dataset CCLE Cell Line Gene CNV Profiles
Description: cell line derived from kidney (Cancer Cell Line Encyclopedia)
Set type: cell line
Association: gene-cell line associations by copy number variation of gene across cell lines
Measurement: copy number variation by microarray

High copy number (36):
- STXBP5L (syntaxin binding protein 5L)
- PTCH1 (patched 1)
- CUTC (cutC copper transporter)
- ENTPD7 (ectonucleoside triphosphate diphosphohydrolase 7)
- COX15 (cytochrome c oxidase assembly factor COX15)
- SLC25A28 (solute carrier family 25 member 28)
- OTOAP1 (OTOA pseudogene 1)
- PRSS58 (serine protease 58)
- SMG1P1 (SMG1 pseudogene 1)
- NPIPB5 (nuclear pore complex interacting protein family member B5)
- RRN3P3 (RRN3 pseudogene 3)
- DNMBP (dynamin binding protein)
- DNMBP-AS1 (DNMBP antisense RNA 1)
- CNTN6 (contactin 6)
- NBPF11 (NBPF member 11)
- ABCC2 (ATP binding cassette subfamily C member 2)
- ERVV-1 (endogenous retrovirus group V member 1, envelope)
- ERVV-2 (endogenous retrovirus group V member 2, envelope)
- CYP2A6 (cytochrome P450 family 2 subfamily A member 6)
- CYP2A7 (cytochrome P450 family 2 subfamily A member 7)
- MIR4726 (microRNA 4726)
- MIR4734 (microRNA 4734)
- SPMAP1 (sperm microtubule associated protein 1)
- MIR4727 (microRNA 4727)
- LASP1 (LIM and SH3 protein 1)
- SNORA21 (small nucleolar RNA, H/ACA box 21)
- RPL23 (ribosomal protein L23)
- EPOP (elongin BC and polycomb repressive complex 2 associated protein)
- PCGF2 (polycomb group ring finger 2)
- CWC25 (CWC25 spliceosome associated protein)
- MLLT6 (MLLT6, PHD finger containing)
- CISD3 (CDGSH iron sulfur domain 3)
- PIP4K2B (phosphatidylinositol-5-phosphate 4-kinase type 2 beta)
- PSMB3 (proteasome 20S subunit beta 3)
- SRCIN1 (SRC kinase signaling inhibitor 1)
- RGMB-AS1 (RGMB antisense RNA 1)

Low copy number (231):
NLK, CCDC88C, TET2, CCSER1, FBLN5, WDR59, SLIRP, SLIRP-OT1, ALKBH1, SPTLC2, SNW1, NOXRED1, NGB, MIR1260A, SRRM4, SEL1L, CIPC, IRF2BPL, VIPAS39, AHSA1, DIO2, COX8C, LYSET, MOAP1, GON7,
GOLGA5, UBR7, CHGA, ITPK1-AS1, BTBD7, GSTZ1, TMED8, POMT2, SAMD15, HMGCLL1, LRRC74A, VASH1, ISM2, SKAP1, NDUFB1, ATXN3, CPSF2, GSKIP, PAPOLA, AK7, ATG2B, SYNE3, SCARNA13, GLRX5, SNHG10,
TCL1A, TCL1B, TCL6, SERPINA4, SERPINA5, SERPINA13P, SERPINA12, DICER1, MIR3173, PPP4R4, SERPINA10, IFI27L2, SERPINA11, SERPINA9, IFI27, SERPINA1, IFI27L1, FAM181A, CCDC197, FAM181A-AS1, DDX24, OTUB2, SERPINA3, SSX6P, ZNF630,
LGMN, ZDHHC22, ANGEL1, GPC6, SNORA79, TRIP11, SERPINA6, STON2, PTPN21, SPATA7, ZC3H14, PPA2, GTF2A1, FLRT2, LINC01148, SLC24A4, TC2N, CATSPERB, GSC, TDP1, TTC8, CALM1, PPP4R3A, TSHR, HISLA,
PRIMA1, C14orf132, DICER1-AS1, UNC79, PSMC1, GPR68, DIO2-AS1, GPR65, NRDE2, FOXN3-AS2, DGLUCY, SNORA11B, TMEM63C, PRKAG2, LINC00642, EML5, DST, ITPK1, BDKRB2, KCNK13, CCBE1, ASB2, TUNAR, FOXN3-AS1, RPS6KA5,
ADCK1, BDKRB1, CLMN, KCNK10, EFCAB11, CEP128, PRKRIP1, LOC100630923, CRTC3, HDDC3, FURIN, MAN2A2, FES, PRC1-AS1, PRC1, MESP1, PEX11A, WDR93, PLIN1, GABARAPL3, TICRR, RCCD1, UNC45A, KIF7, MIR5094,
ARPIN, NGRN, CIB1, LINC00928, TTLL13, ZNF774, FAM86DP, PCLO, ASB9P1, BLM, MESP2, SV2B, IDH2, ANPEP, ARPIN-AP3S2, AP3S2, C15orf32, GDPGP1, LOC284294, RHCG, MIR9-3, IQGAP1, GALC, MIR9-3HG, LOC100507217,
SEMA4B, FAM174B, ST8SIA2, POLG, PCDH9, MIR3175, TM2D3, RLBP1, ABHD2, FANCI, ZNF710, VPS33B, LINC00930, PDE8A, CHD2, SLC25A24, TARS3, MIR7-2, MIR1179, MIR3529, AEN, AGBL1-AS1, MIR1276, KLHL25, RGMA,
LINS1, ALDH1A3, ASB7, OR4F15, OR4F6, LINC00052, NTRK3-AS1, MRPS11, MRPL46, DET1, ISG20, MFGE8, ARHGAP10, LOC100507472, OR4F13P, SPATA41, HAPLN3, SELENOS, SNRPA1, LYSMD4, DNM1P46, CERS3, TTC23, DLC1, LINC00924,
MEF2A, LRRC28, CHSY1, LETR1, RIN3, ACAN
